GO term: dihydrolipoamide branched chain acyltransferase activity
Species: Gallus gallus
Database: Gene Ontology annotations
Description: Catalysis of the reaction: N(6)-[(R)-dihydrolipoyl]-L-lysyl-[protein] + 2-methylpropanoyl-CoA = N(6)-[(R)-S(8)-2-methylpropanoyldihydrolipoyl]-L-lysyl-[protein] + CoA. In addition to transferring the 2-methylpropanoyl group when acting on the oxoacid corresponding with valine, this activity also transfers the 3-methylbutanoyl and S-2-methylbutanoyl groups when acting on the oxo acids corresponding with leucine and isoleucine.
Identifier: GO:0043754
Synonyms: dihydrolipoamide branched chain transacylase activity; enzyme-dihydrolipoyllysine:2-methylpropanoyl-CoA S-(2-methylpropanoyl)transferase activity
Parent terms: is a acyltransferase activity, transferring groups other than amino-acyl groups
Aspect: molecular function
Evidence codes: IBA biological aspect of ancestor; IEA electronic annotation

Genes annotated directly (1):
- DBT (dihydrolipoamide branched chain transacylase E2): enables, IEA; IBA
